GO term: membrane protein dislocase activity
Species: Candida parapsilosis CDC317
Database: Gene Ontology annotations
Description: The activity of removing a protein from a membrane, by binding to a transmembrane helical fragment of a tail-anchored protein and releasing it from the the hydrophobic region of one or both lipid bilayers. The reaction is driven by ATP hydrolysis.
Identifier: GO:0140567
Parent terms: is a protein carrier activity; is a ATP-dependent activity
Aspect: molecular function
Evidence codes: IEA electronic annotation

Genes annotated directly (1):
- CPAR2_801930 (uncharacterized protein): enables, IEA
